# nucleoside binding

Organism: Bos taurus
Source: Gene Ontology annotations
Aspect: molecular function
Evidence codes: IEA electronic annotation

Binding to a nucleoside, a compound consisting of a purine or pyrimidine nitrogenous base linked either to ribose or deoxyribose.

Genes annotated directly (1):
- CDA (cytidine deaminase): enables, IEA

Further genes annotated to more specific terms (4):
- POLR2B (RNA polymerase II subunit B)
- OARD1 (O-acyl-ADP-ribose deacylase 1)
- POLR1B (RNA polymerase I subunit B)
- POLR3B (RNA polymerase III subunit B)

Identifier: GO:0001882
Parent terms: is a carbohydrate derivative binding; is a heterocyclic compound binding
Child terms with annotated genes: purine nucleoside binding (1); ribonucleoside binding (3)
